Organism: Homo sapiens
Source: Probes & Drugs

Targets (5):
- IMPA1 (inositol monophosphatase 1): biochemical pActivity 4.7
- KMT2A (lysine methyltransferase 2A): biochemical pActivity 5.55
- LMNA (lamin A/C): biochemical pActivity 5.9
- MEN1 (menin 1): biochemical pActivity 5.55
- TGR: biochemical pActivity 4.35

Compound: PD226550
